Organism: Candida tropicalis MYA-3404
Source: Gene Ontology annotations
Aspect: biological process
Evidence codes: IEA electronic annotation

Genes annotated directly (1):
- GAP4 (Gap4p): acts upstream of or within, IEA

GO term: S-adenosyl-L-methionine transport
The directed movement of S-adenosylmethionine, S-(5'-adenosyl)-L-methionine, an important intermediate in one-carbon metabolism, into, out of or within a cell, or between cells, by means of some agent such as a transporter or pore.
Identifier: GO:0015805
Synonyms: S-adenosyl methionine transport; S-adenosylmethionine transport; SAM transport
Parent terms: is a sulfur compound transport
